Cell type: Enteroendocrine cell, Stomach, Gastric Cancer
Species: Mus musculus
Database: CellMarker 2.0
Cell Ontology: CL:0000164
Papers: Modelling hereditary diffuse gastric cancer initiation using transgenic mouse-derived gastric organoids and single-cell sequencing. The Journal of pathology 2021 (PMID 33797756)
Tissue: Stomach
Condition: Gastric Cancer

Marker genes (1):
- Gast (gastrin): experiment (PMID 33797756)
